# PMC9528698-NIHMS1835045-supplement-Supp Table 45 18.Xlsx-Control TTN-Gene TTN

Organism: Homo sapiens
Source: Enrichr library Rummagene kinases
Set type: gene sets mined from supplementary tables of open-access papers
Resource: https://rummagene.com/

Genes (22):
EXT1, ADGRE5, TMC6, SLC2A3, THBS1, FAM20A, SLC2A14, AREG, ADGRE2, FCN2, EREG, STAT4, FCN1, CREM, CMIP, SLC16A10, CD300E, PRKCA, TYMP, MMP19, DOCK4, EIF5B

Study: PMC9528698
